Organism: Homo sapiens
Source: Harmonizome dataset TISSUES Curated Tissue Protein Expression Evidence Scores
Set type: tissue
Association: protein-tissue associations by integrating evidence from manual literature curation
Measurement: association by literature curation

Genes (137):
OPRPN, TEP1, EMC1, ST3GAL1, ALDH1A3, LCN2, C6orf58, MPP2, SHPRH, CST1, PIP, BPIFB1, FIGN, PRB4, HOXA10, SLC7A6, HSPB7, AMY1A, ZNF274, WFDC2, SIX2, RNF150, THBS1, SLC25A28, GOLM1,
NPHP3, ZNF766, GSDMD, SPRR3, KIF16B, TCN1, SMR3B, KLK1, DSC2, DSG3, RPS17, KDM3A, DMBT1, CST5, APOH, CEACAM6, AFMID, AZGP1, MYO6, TSPAN9, FAM3D, ORM1, DNAJC7, GDPGP1, GALNT3,
PM20D2, PRKACB, MPO, PRR27, TF, TRIM7, EXOSC6, GALNT1, FBXW7, RPRD2, AMY1B, DGCR8, SIPA1L2, DSG1, APOL2, TRAK1, GPC1, PRB2, ALDH3B2, MIA2, KIF2A, LACRT, ZMYND8, BPIFB2, HP,
EHMT2, HTN1, WDR5, LRG1, DNER, PRB1, CEP120, CD46, CLCA4, JCHAIN, ANO9, CLU, CST3, AFM, TIMP1, PIGR, LPO, C4B, MUC7, FAM114A1, CLUH, SLC12A8, PRB3, THOC2, RILPL2,
CEACAM5, OVOL1, VGLL4, PCNX4, CST8, MEIS3, BTG1, CST2, HTN3, SPR, PDS5A, FCGBP, PRH1, PIWIL4, PHKG1, PRH2, LGALS3BP, GET3, H6PD, MUC5B, RPL22, MTUS1, POU6F1, AMY1C, CEACAM8,
BPIFA2, MIGA1, CST4, IGHA2, AHSG, SLPI, ZBTB7B, AMACR, C4A, RTP2, C1QTNF3, HPX

Gene set: salivary gland
The glands of the oral cavity whose combined secretion constitutes the saliva. (BRENDA Tissue and Enzyme Source Ontology, BTO_0001203)
